Organism: Homo sapiens
Source: Harmonizome dataset HPO Gene-Disease Associations
Set type: phenotype
Association: gene-phenotype associations by mapping disease genes to disease phenotypes
Measurement: association by data aggregation

Genes (10):
- CYP7B1 (cytochrome P450 family 7 subfamily B member 1)
- HSD3B7 (hydroxy-delta-5-steroid dehydrogenase, 3 beta- and steroid delta-isomerase 7)
- ABCB11 (ATP binding cassette subfamily B member 11)
- ABCB4 (ATP binding cassette subfamily B member 4)
- TJP2 (tight junction protein 2)
- SC5D (sterol-C5-desaturase)
- AKR1D1 (aldo-keto reductase family 1 member D1)
- AMACR (alpha-methylacyl-CoA racemase)
- ATP8B1 (ATPase phospholipid transporting 8B1)
- SLC25A13 (solute carrier family 25 member 13)

Gene list: intrahepatic cholestasis
Xref MGI. (Human Disease Ontology, DOID_1852)
Link: http://compbio.charite.de/hpoweb/showterm?id=HP:0001406
